Disease: Long Sleeper Syndrome
Species: Homo sapiens
Database: DisGeNET, all sources
UMLS: C0751508
Class: Disease or Syndrome

Score 0.3 or more (7):
- CHRNA4 (cholinergic receptor nicotinic alpha 4 subunit)
- CHRNB2 (cholinergic receptor nicotinic beta 2 subunit)
- HTR7 (5-hydroxytryptamine receptor 7)
- IL1B (interleukin 1 beta)
- POMC (proopiomelanocortin)
- SLC6A3 (solute carrier family 6 member 3)
- BHLHE41 (basic helix-loop-helix family member e41)
